# Adenylate Cyclase Binding (GO:0008179)

Organism: Homo sapiens
Source: Enrichr library GO Molecular Function 2026
Set type: genes annotated to a Gene Ontology molecular function
Resource: http://www.geneontology.org/

Genes (9):
CAP1, CAP2, AKAP5, AKAP6, CALM2, AKAP12, ADCY5, CALM3, ADCY2
